Organism: Homo sapiens
Source: Enrichr library DisGeNET
Set type: genes associated with a disease
Resource: https://www.disgenet.org

Genes (14):
- ACVR1 (activin A receptor type 1)
- CD276 (CD276 molecule)
- CLU (clusterin)
- EEF2 (eukaryotic translation elongation factor 2)
- GFAP (glial fibrillary acidic protein)
- H3-3A (H3.3 histone A)
- H3C2 (H3 clustered histone 2)
- INHBE (inhibin subunit beta E)
- KDM6B (lysine demethylase 6B)
- MYCN (MYCN proto-oncogene, bHLH transcription factor)
- PAX3 (paired box 3)
- PDGFRA (platelet derived growth factor receptor alpha)
- PTCH1 (patched 1)
- TLN1 (talin 1)

Gene list: Diffuse Intrinsic Pontine Glioma
